SPRYD3 (Homo sapiens): relations recorded in curated interaction databases

SPRYD3 interacts with ALPK2 (BioGRID) [PMID 33961781]; CETN1 (IntAct/BioGRID) [PMID 28514442, 33961781]; CLEC11A (BioGRID) [PMID 33961781]; CRIPTO (BioGRID) [PMID 33961781]; FBXO45 (BioGRID) [PMID 33961781]; FBXW7 (BioGRID) [PMID 25720964]; HECTD1 (BioGRID) [PMID 33961781]; HEY1 (BioGRID) [PMID 33961781]; IGFBP4 (BioGRID) [PMID 33961781]; IGFL3 (BioGRID) [PMID 33961781]; INHBE (BioGRID) [PMID 33961781]; LGALS3BP (IntAct/BioGRID) [PMID 26496610, 28514442, 33961781]; LRRN4CL (BioGRID) [PMID 33961781]; MAP4 (BioGRID) [PMID 35271311]; MMP13 (BioGRID) [PMID 33961781]; MYCBP2 (IntAct/BioGRID) [PMID 21653829]; MYO10 (BioGRID) [PMID 36861887]; NMNAT2 (BioGRID) [PMID 33961781]; SKP1 (BioGRID) [PMID 33961781]; USP11 (IntAct/BioGRID) [PMID 19615732, 29293652]; USP15 (BioGRID) [PMID 28276505]; VCP (BioGRID) [PMID 35271311]; YWHAG (IntAct/BioGRID) [PMID 28514442, 33961781]; YWHAH (IntAct/BioGRID) [PMID 26496610, 28514442, 33961781]; YWHAZ (IntAct/BioGRID) [PMID 26496610].